Organism: Mus musculus (genes given as human orthologs)
Source: Harmonizome dataset MPO Gene-Phenotype Associations
Set type: phenotype
Association: gene-phenotype associations from phenotyping studies of knockout mice
Measurement: association by various assays depending on phenotype

Genes (9):
- GFAP (glial fibrillary acidic protein)
- HCN1 (hyperpolarization activated cyclic nucleotide gated potassium channel 1)
- GMFB (glia maturation factor beta)
- GRID2 (glutamate ionotropic receptor delta type subunit 2)
- MYO5A (myosin VA)
- PTPN4 (protein tyrosine phosphatase non-receptor type 4)
- KCNMA1 (potassium calcium-activated channel subfamily M alpha 1)
- FMR1 (fragile X messenger ribonucleoprotein 1)
- ASIC1 (acid sensing ion channel subunit 1)

Gene set: abnormal eye blink conditioning behavior
anomaly in the ability of an animal to learn to blink in anticipation of an aversive stimulus (e.g., an air puff to the eyelid) following repeated pairings with a neutral stimulus (e.g., a tone); such learning is only adaptive if the animal is able to learn the precise timing between the conditioned and unconditioned stimuli (Mammalian Phenotype Ontology, MP_0002807)
Link: http://www.informatics.jax.org/searches/Phat.cgi?id=MP:0002807
